# DL-Thyroxine

Organism: Homo sapiens
Source: DSigDB
Evidence: PubChem bioassay activity

Targets (2):
- ALDH1A1 (aldehyde dehydrogenase 1 family member A1): Potency 15.8489 uM
- ALOX15 (arachidonate 15-lipoxygenase): Potency 12.5893 uM
